Gene set: MP_SKIN_DETACHMENT
Species: Mus musculus
Database: MSigDB 2026.2.Mm, Mammalian Phenotype Ontology
Description: loss of sections of skin either spontaneously or after gentle handling
Exact source: MP:0009827

Members (5):
- Rab23 (RAB23, member RAS oncogene family)
- Plec (plectin)
- Ahdc1 (AT hook, DNA binding motif, containing 1)
- Lamc2 (laminin, gamma 2)
- Zfp469 (zinc finger protein 469)
